Overfolded helix
Homo sapiens, Enrichr library DisGeNET

Set type: genes associated with a disease
Resource: https://www.disgenet.org

Genes (31):
ACTB, AMER1, ARVCF, BCL11A, BCOR, CHD7, COMT, CPT2, DACT1, EBF3, EFTUD2, GP1BB, HIRA, HSPG2, JMJD1C, KANSL1, LONP1, NAA10, NFIX, PIGA, PIGL, PIGN, PPP1CB, RREB1, SALL1,
SEC24C, SEMA3E, SLC26A2, TBX1, TFAP2A, UFD1
